Organism: Caenorhabditis elegans
Source: WormBase anatomy annotations

Genes expressed here (15):
- lev-8 (AcetylCholine Receptor): WBPaper00025035
- wrt-6 (Warthog protein 6 N-product): WBPaper00003717 | enriched, WBPaper00061340; WBPaper00065841
- grl-18 (Ground-like domain-containing protein): enriched, WBPaper00061340; WBPaper00065841 | uncertain, WBPaper00028754
- grd-16 (Ground-like domain-containing protein): enriched, WBPaper00065841 | uncertain, WBPaper00028754
- dpy-31 (Zinc metalloproteinase dpy-31): WBPaper00035910 | enriched, WBPaper00061340; WBPaper00065841
- inx-12 (Innexin-12): WBPaper00034741 | enriched, WBPaper00061340
- ets-4 (Transcription factor ets-4): WBPaper00004512 | enriched, WBPaper00061340
- inx-8 (Innexin-8): WBPaper00034741
- inx-13 (Innexin): WBPaper00034741
- ptr-10 (SSD domain-containing protein): WBPaper00031917 | enriched, WBPaper00061340; WBPaper00065841
- npr-10 (G-protein coupled receptors family 1 profile domain-containing protein): WBPaper00061871
- pnc-1 (nicotinamidase): WBPaper00045161
- inx-5 (Innexin-5): WBPaper00034741
- itx-1 (InTestinal NeureXin-like): WBPaper00037763
- nas-3 (Zinc metalloproteinase nas-3): uncertain, WBPaper00035910

Genes expressed here: enriched, WBPaper00061340 (212):
ajm-1, aqp-2, atat-2, B0198.3, B0302.5, B0395.3, B0416.7, B0432.1, bli-3, bus-18, C01A2.2, C01C10.2, C06E4.2, C09F12.2, C09F5.1, C09G1.4, C13G3.1, C14A4.13, C26B9.6, C29E4.15, C34B2.11, C37E2.2, C38C3.6, C45E5.1, C49C3.15,
C54D10.10, C54D10.9, C56E6.7, CD4.11, ced-1, ceh-27, ceh-31, cepr-104.2, clc-5, clc-6, clc-8, clec-266, clp-10, coel-1, col-155, col-53, ctg-1, cutl-10, cutl-16, cutl-25, cutl-26, cutl-6, daf-5, dkf-1, dmsr-1,
dre-1, egl-18, elt-6, exc-7, F09C6.11, F13D11.4, F13H10.6, F16B12.5, F16F9.4, F20G2.3, F26A1.3, F26A1.8, F26A1.9, F26F12.3, F32A5.4, F32B4.8, F34D10.4, F34H10.3, F36A2.10, F37D6.4, F41C3.11, F47D12.6, F48C5.2, F49E10.4, F52C9.5,
F54D12.2, F55D12.1, F55F8.7, F56A8.8, F56H9.6, F59B10.5, F59E11.7, fbxb-101, fbxb-56, fbxb-82, fbxo-11.2, fem-3, fkb-7, fkh-9, flp-15, fmo-4, gei-13, gid-2, glam-5, glb-1, glr-4, gly-5, gly-6, gly-8, gna-2,
gpx-5, grl-21, gst-5, gtnt-38, gtnt-51, H10E21.5, hgap-2, hhat-2, his-41, hot-4, hrg-1, hsp-43, jun-1, K01A2.5, K02E10.6, K02G10.5, K09H11.4, kcc-2, lfi-1, lin-48, lips-10, lntl-1, magu-4, mex-3, msp-78,
nas-4, nex-3, nhr-181, nhr-201, nhr-21, nhr-23, nhr-46, nhr-49, nhr-55, nhr-59, nhr-91, nlp-58, npr-36, nssp-51, oac-55, oac-56, obr-2, osta-2, pdi-2, pqn-74, pqn-83, ptc-3, ptl-1, ptr-11, ptr-22,
ptr-9, pugs-7, R04B3.1, R05D3.9, R07B1.5, R07B1.6, R08C7.1, rhgf-2, skpo-1, sox-3, spsb-1, srbc-57, srlf-1, srlf-31, srt-19, srx-59, srx-7, strm-1, T01B10.5, T01C8.2, T10B5.10, T14B4.5, T23B3.2, T23F6.5, T24B8.4,
tpst-1, tsp-4, ttc-39B, tth-1, twk-16, tyra-3, ugt-58, ugt-59, ugt-66, unc-23, vab-10, W03G11.4, W09D10.5, wac-1.1, wrk-1, Y18H1A.15, Y22D7AL.6, Y24D9B.1, Y38A10A.11, Y38H6C.16, Y38H8A.1, Y39B6A.9, Y43F4A.1, Y47D9A.1, Y52B11A.12,
Y52B11A.20, Y57E12AR.1, ZC443.1, ZC449.4, ZC449.5, ZK402.3, ZK546.2, ZK688.1, ZK896.5, ZK909.3, zmp-5, ztf-30

Genes expressed here: enriched, WBPaper00061340; WBPaper00065841 (81):
cutl-8 lips-3 K12G11.6 F59F5.7 blmp-1 dbd-14 C30G12.4 lpr-3 F33A8.7 atf-8 W02F12.8 mua-3 F56B3.2 phlp-2 abcx-1 mboa-1 cutl-28 M03F4.6 oac-46 col-69 col-111 dhs-16 Y105E8A.13 col-177 col-68
mam-5 lpr-5 F57G12.2 abu-12 mab-7 ltd-1 C11H1.9 che-14 C52G5.2 W06A11.1 F01D5.6 spp-13 hil-7 C34C12.6 C26B9.3 col-154 lpr-4 Y38H6A.5 col-174 C16B8.2 mlt-8 B0393.5 W09G12.10 lpr-6 igcm-1
col-186 col-34 hhat-1 cutl-4 ceh-30 T19A5.3 col-89 lin-26 cutl-29 Y71G12B.25 pugs-4 cpg-23 cutl-24 Y45F10D.14 C01B10.11 ceh-43 F39D8.3 col-14 abch-1 cuti-1 cutl-17 atf-2 col-33 ptr-15 dbd-15
acs-3 F57F5.3 paqr-3 bus-24 cutl-9 cutl-21

Genes expressed here: enriched, WBPaper00065841 (114):
aagr-4 abu-13 acn-1 agmo-1 B0403.5 bed-3 bus-10 C05D9.4 C06E7.4 C06G1.1 C07E3.10 C08G9.2 C11H1.5 C15F1.2 C18D11.1 C35A11.2 C36B7.5 C49H3.16 cdh-3 col-105 col-109 col-113 col-173 col-48 col-61
col-97 cpg-22 cpn-2 cutl-20 daf-6 dbd-5 dbd-7 dbd-8 dbd-9 dex-1 dhs-5 dpy-13 dyf-4 eat-20 elf-1 F10D11.6 F18E9.4 F32D8.7 F33D4.6 F36H1.11 F44E2.4 F46G11.2 F56D3.1 F58E6.13 fshr-1
grd-12 grh-1 grl-12 H03E18.1 H10E21.4 hpo-36 jud-4 K02G10.15 K03H9.3 let-4 let-653 lgc-21 lgc-27 lin-42 lipl-6 lips-7 lips-9 lon-8 lpr-1 M03E7.2 mam-8 mlt-9 mltn-13 nas-13 nas-7
nhr-25 noah-2 nsy-4 pqn-35 ptr-1 ptr-16 ptr-17 ptr-18 ptr-2 ptr-4 qua-1 R02E4.3 R03H10.2 R05G9R.1 R07E5.4 R08A2.5 R102.11 ram-5 rig-4 sem-2 spi-1 sqt-3 sru-27 suro-1 T06D8.10
T13C2.2 T16G1.2 T17H7.7 T19B10.2 txdc-12.1 Y18H1A.9 Y32G9B.1 Y46G5A.29 Y48G8AL.12 Y48G8AL.16 Y53F4B.27 Y54F10AM.6 ZK154.1 ZK84.1

Genes expressed here: uncertain, WBPaper00028754 (8):
grl-17, grl-6, grl-1, grl-2, grl-8, grl-29, grd-8, grl-13

Structure: ILsoL
Inner labial socket
Identifier: WBbt:0004518
Parent terms: is a IL socket cell; part of IL sensillum left; part of anterior ganglion (ant)
